# PD230139

Organism: Homo sapiens
Source: Probes & Drugs

Targets (4):
- IMPA1 (inositol monophosphatase 1): biochemical pActivity 4.65
- GAA (alpha glucosidase): biochemical pActivity 5.55
- RORC (RAR related orphan receptor C): biochemical pActivity 4.9
- THRB (thyroid hormone receptor beta): biochemical pActivity 6.95
